barrett's esophagus
Homo sapiens, Harmonizome dataset GWASdb SNP-Disease Associations

Metaplasia of the lower esophagus that is characterized by replacement of squamous epithelium with columnar epithelium, occurs especially as a result of chronic gastroesophageal reflux, and is associated with an increased risk for esophageal carcinoma. (BRENDA Tissue and Enzyme Source Ontology, BTO_0003427)

Link: http://jjwanglab.org/gwasdb/gwasdb2/gwasdb2/go_trait/DOID:9206
Set type: disease
Association: gene-disease associations by manual GWAS curation
Measurement: genetic association by data aggregation from genome-wide association and other genetic association studies

Genes (17):
CRTC1 BARX1 PTPDC1 ALDH1A2 GRID1 AGBL1 FRMD3 MFHAS1 CNMD KHDRBS2 EPHB1 OSBPL10 OTX2-AS1 DSG3 CAMTA1 HECW1 MIR99AHG
